# Secondary malignant neoplasm of lung

Organism: Homo sapiens
Source: DisGeNET, all sources
Class: Neoplastic Process

Score 0.1 to 0.3 (23):
BRAF, CAV1, CD44, CEACAM5, ATN1, EGFR, ERBB2, IL2, IL6, KRAS, MMP2, MMP9, PECAM1, PIK3CA, CCL2, SPP1, STAT3, TP53, VEGFA, VIM, CXCR4, PDPN, CD274

Score below 0.1, mostly text-mined (1347):
HIF1A, CD82, ZEB1, TGFB1, TNF, SMUG1, SERPINE1, MAPK1, BCL2, CTNNB1, EPHB2, FOXC1, FN1, TNC, KDR, THBS1, TWIST1, MIR21, AKT1, ALK, PIK3CB, PIK3CD, PIK3CG, PTEN, PTGS2,
TIMP1, TUSC2, COL18A1, MTDH, DDX53, ARHGDIB, CTSB, DCN, FASN, FLT1, FOLH1, IFNG, CXCL8, MMP13, MMP14, CXCL12, STK11, TNFRSF11A, FOXP3, ANGPTL4, CLEC1B, ACKR3, MIR126, MIR139, MIR182,
MIR214, ACTB, ADD1, AR, CCND1, CALR, CD47, CDKN2A, CCR7, CTLA4, FGF2, FOXM1, FOXO3, FLT4, FUS, GJA1, HOXB7, ICAM1, CCN1, KISS1, KIF22, LCN2, MET, MMP1, MT-CO2,
MUC1, NME1, NRAS, PAEP, PKM, POU5F1, PRTN3, ROS1, S100A4, SPARC, TG, VEGFC, EZR, HMGA2, ADAM9, SIRT1, OBP2A, CDCP1, MALAT1, MIR106B, MIR143, MIR145, MIR200C, MIR206, MIR34A,
POU5F1P3, POU5F1P4, AFP, AGER, AKT2, ALCAM, XIAP, KLK3, ATM, CDC42, CHI3L1, CCR4, CCR5, MAPK14, ESR1, EZH2, FOXO1, GATA3, GLI1, IGF1, IL1B, IL10, ITGAM, ITGB1, ITGB3,
KRT19, LOX, LOXL2, LRP1, MCAM, MMP3, CEACAM6, NT5E, OSM, SERPINB2, PDCD1, ABCB1, PLAU, PLCG1, PLOD2, MAPK3, PTCH1, PTPN1, CCL5, SNAI1, FSCN1, MAP3K7, TGFBR3, NKX2-1, TTF1,
TNFSF10, SPHK1, PTGES, SETDB1, NUAK1, WIF1, DCLRE1C, ZNF322, IL33, MIR106A, MIR137, MIR148A, MIR203A, MIR222, MIR30A, MIR345, CD24, MTCO2P12, JAG1, AGTR1, ALB, ALDH3A1, ANGPT2, ANXA1, ANXA2,
FAS, ATF1, BRCA1, CD34, CD81, ADGRE5, CD151, CDKN1C, CDX2, CEACAM3, CEACAM7, CCR1, CLDN7, CRP, CSF2, VCAN, CCN2, CTSD, CTSL, DLD, DNASE1, DNMT1, RCAN1, DUSP4, E2F3,
S1PR1, EDN1, EFNA1, EIF4A2, CTTN, ENO1, EREG, ETS2, EWSR1, F3, F9, FABP5, FGFR1, FGFR3, FGFR4, FOS, FOSB, MTOR, GPI, CXCL1, HDGF, HK2, HLA-C, HMGB1, HMOX1,
HOXB9, HRAS, HSPB1, ID1, IGFBP3, IL1A, IL1RN, CXCR1, CXCR2, IL13RA2, IL17A, ITGA3, JUN, L1CAM, LAMC2, LGALS1, LGALS7, LIFR, CAPRIN1, SMAD4, MDM2, MMP7, MMP17, ABCC1, MYC,
MYD88, NEDD9, NEU1, NME2, NOTCH1, DDR2, SERPINF1, SERPINE2, PLD2, POU1F1, PRKCA, MAPK8, LGMN, PSG2, TAS2R38, PTH, RAC1, RAG2, PLAAT4, RET, RFC3, SATB1, CCL17, CCL18, CXCL5,
SELP, SFRP5, PMEL, SKP2, SLC2A1, SLC20A1, SLPI, SNAI2, SMN1, SMN2, SOD2, SOX9, STAT1, STIM1, TAFAZZIN, TFRC, THBS2, TLR2, NR2C2, TRO, TSC2, TYMS, UCHL1, UGT8, VCAM1,
VCP, VWF, WNT5A, TFPI2, PSCA, CCDC6, FOSL1, NCOA3, TNFSF11, TP63, CCN4, NEURL1, IL32, NOG, MSC, ABCG2, MAP4K4, AKAP12, TRIM28, DLC1, YAP1, POSTN, NES, HPSE, LILRB1,
PPARGC1A, STIP1, IL24, SOX30, KLF8, MORC2, KDM4C, USP22, BRMS1, TBK1, PKN3, ADGRE2, CLDN18, GOLM1, TNFRSF12A, SIRT7, ACKR4, IL23A, TPCN1, ESRP1, FNBP1L, LGR4, FERMT1, PBK, TMPRSS4,
PAK5, DANCR, CIP2A, IRX1, GALNT14, PDCD1LG2, SRCIN1, LOXL4, KISS1R, TSLP, CYGB, ANIB1, CIMIP1, SCARA5, LINC01194, MIR141, MIR18A, MIR185, MIR195, MIR204, MIR205, MIR210, MIR215, MIR23B, MIR29B1,
MIR29B2, MIR29C, MIR30C1, MIR30C2, MIR93, MIR133B, MIR335, MIR409, MIR489, MIR491, MIR494, LGALS7B, HOTAIR, MIR708, C20orf181, MIR1247, CDR1-AS, H3P10, ABAT, ACAT1, ASIC1, ACOX1, ACTN4, ADAM10, PARP1,
AHR, AK4, AKR1B1, ALOX12, ALOX5, ALOX15, ALPI, ALPP, ANCR, ANGPT1, ANXA6, APC, AIRE, BIRC3, APOE, ARF1, ARF6, RHOA, ARR3, ARSA, ASAH1, ASS1, ATF3, ATF4, ATP6V0C,
AXL, AZGP1, BACH1, BCHE, BCL3, TNFRSF17, BGLAP, CEACAM1, PRDM1, BMI1, BMP2, BNIP3, BRCA2, BSG, KLF9, BTG1, TSPO, C1QA, C5AR1, PTTG1IP, CA9, CA12, CALCA, CALCR, CALML3,
CALU, CAPNS1, CASP3, CASP7, CASP8, CASR, RUNX2, CCK, CD22, CD28, CD86, CD40, CD58, CD59, CD70, CDH1, CDH4, CDH17, CDK5, CDKN2C, CFL1, CHRM3, LTB4R, CNR1, CNTN1,
COL1A1, COL15A1, MAP3K8, CLDN4, CREB1, CRK, CRYAB, CSF3, CSNK1D, CST3, CSTA, CSTB, CTBP1, CTNND1, CXADR, CYP4A11, CD55, DDX10, TIMM8A, DHFR, DIAPH1, DLX2, DLX3, DLX5, DOCK1,
DPP4, DPYSL3, DRG2, DSC2, DUSP3, DUSP6, E2F1, E2F2, S1PR3, EGF, EGR1, EPHA2, EIF4A1, EIF4E, ELF5, EMP1, EPAS1, EPHA8, EPHB4, EPHB6, ERBB3, ESR2, ESRRA, MECOM, EYA2,
F2RL2, FABP4, FBLN2, FCGRT, FDFT1, FDXR, FES, FGF1, FGF4, FGF13, FHIT, FHL2, VEGFD, FOXF2, FOXL1, FLOT2, FMR1, FPR2, FUT8, GABPA, GABRA3, GABRP, GATA4, GCNT2, GDF2,
GHRH, GJB2, GLB1, CXCR3, GPT, GRB2, GRN, CXCL2, PDIA3, GSK3B, GSR, GTF2I, GUCY2C, GZMB, HDAC2, HGF, HNF4A, HOXA5, HOXA10, HOXC9, HOXD11, HPGD, HRC, HES1, HSPB2,
HSP90AA1, HSP90AB1, HSPG2, HTR1D, HYAL1, IAPP, IRF8, IDH1, IDH2, IFNA1, IFNA13, IFNAR1, IGF1R, IGFBP2, IGFBP5, IL1R1, IL2RA, IL4, IL11RA, IL13, IL15, IL16, IDO1, INHBA, CXCL10,
INSR, ITGA5, ITGAV, ITGB4, ITIH4, JAK2, JUNB, JUND, KIF5B, KRT7, KRT17, LAMP1, LAMP2, STMN1, LASP1, LGALS3, LIPE, LPP, LRP6, LTF, LUM, EPCAM, SMAD2, SMAD7, MAF,
MAGEA1, MAOA, MAOB, MCL1, MDK, MAP3K5, MGAT1, MGAT3, MID1, MIF, MLH1, FOXO4, MMP8, MMP12, MNAT1, CD200, MSH2, MT1X, MUC4, MYCL, MYCN, MYO7A, MYO10, NCF4, NUCLEOLIN,
NELL1, NF2, NFATC2, NFE2L2, NFKB1, NID1, NOS1, NOS3, NOTCH2, NOTCH3, CCN3, NPAS1, NPR1, SLC11A2, NTRK3, ROR1, OGDH, OLR1, TNFRSF11B, OPRM1, PEBP1, PRDX1, PAK1, PAX3, PC,
PCBP1, PCDH7, PCNA, PCYT1A, PDGFRB, PDK1, PF4, PGF, PGK1, PIGR, PIN1, PLCD1, PLG, PLIN1, PMAIP1, POMC, PPBP, PPIA, PPP4C, PRKAR1A, PRKCB, PRKCI, PRKD1, MAPK7, MAP2K5,
MAP2K7, PRNP, PROX1, KLK6, PTBP1, PTGS1, PTHLH, PTK6, PTK7, PTPN9, PTPN12, PVR, ALDH18A1, RAD51, MOK, RAF1, RARA, RBP2, RELA, TRIM27, RNASE3, RNF6, ABCE1, RPE65, RPL7A,
RPL39, RPS3, RPS6KA1, CLIP1, S100A1, S100A2, S100A8, S100B, SARS1, SCD, SCN10A, CCL7, CCL8, CCL15, CCL19, CCL21, CCL22, CCL24, SDC1, SDC2, SDCBP, SELE, MAP2K4, SFRP1, SFTPC,
SHMT1, SIM2, SIPA1, SIX1, SLC2A5, SLC6A8, SMARCB1, SMARCE1, SMO, SOX2, SP1, SPG7, SPINK1, SPINT1, SRF, STC1, STYX, SUV39H1, SYT1, ADAM17, TBX1, TBX2, TBX5, TCEA1, HNF1A,
TCF21, TCN1, TRBV20OR9-2, TDO2, TMBIM6, TEK, TERT, TFAP2C, TFPI, TGFB1I1, TGFB2, TGFBR1, TGFBR2, TIMP2, TIMP3, TIMP4, TLE4, TLR3, TLR4, TMSB4X, TNFRSF1A, CRISP2, TRAF6, TSC1, TSG101,
TSHR, PHLDA2, TUFT1, TXN, TYRP1, UBE2I, UBE2V1, SCGB1A1, UMPS, UQCRFS1, USP1, UVRAG, VDR, WT1, XIST, XRCC1, YY1, PAX8, AIMP2, MAFK, ADAM12, FGF23, MLF2, EPX, ARID1A,
BAP1, FZD7, PLA2G6, SPOP, TAGLN2, ULK1, SNHG3, COPS3, LMO4, BHLHE40, MADD, PLPP1, NCOA1, EIF3I, VAMP8, PEA15, HYAL2, URI1, RIPK1, TNFSF13, ADAM23, RIPK2, RIOK3, INPP4B, IQGAP1,
NRP1, SOCS2, CCN6, PROM1, SYNJ2, FOXH1, SKAP2, P4HA2, PLOD3, HSPB3, GPRC5A, PRC1, ANGPTL1, CLDN2, CLDN1, DIRAS3, USP14, NMI, MTA1, PCSK7, MTA2, DLG5, PTTG1, AIMP1, ASIC3,
KLF4, TRIP13, TRIP10, GRAP2, NTN1, NAPSA, ADAMTS1, GDF15, EEF1E1, BAG2, RAB3D, APBA3, CXCL14, BCAR1, PRDX6, PITPNM1, RNF7, TRAF4, HDAC9, PIEZO1, RNF144A, KEAP1, ARHGEF17, ZEB2, ZBTB24,
C2CD5, PPP1R26, TRIM66, TOX4, KIF14, ARHGAP25, MVP, NR1I3, ABI1, BCL2L10, DNAJB6, HIPK3, BCAP31, G3BP1, ZNF197, RBM5, TRIM13, KLRG1, GDF11, KCNMB2, STUB1, NET1, SEMA3A, NDRG1, SPON1,
PRMT5, RBM14, C1D, OLFM1, FAM3C, VAV3, HAX1, GPNMB, FST, CIB2, KAT5, HYOU1, ATG7, GLRX3, ANP32B, PRDX4, HTATIP2, SLC19A2, SLC34A2, DPYSL4, IFITM2, TXNRD2, AHSA1, SH2B2, IGF2BP1,
GNB5, SEPTIN9, ADAM28, NMU, MALT1, RALBP1, MLLT11, CKAP4, FERMT2, RAB31, NUS1P3, NUDT21, CNMD, DNAJB4, PTPRT, PLAAT3, CORO1A, PTP4A3, FSTL1, STRAP, NISCH, GALNT6, FILIP1L, VASH1, CHSY1,
DKK1, FAIM2, KDM1A, PPRC1, ARHGAP26, TBC1D2B, EPB41L3, TBC1D9, GSE1, FBXW11, SIN3B, SASH1, SIRT4, TMED3, RYBP, BRD4, TNFRSF13B, ZNF281, PRAME, RIGI, OPN3, LDOC1, IFIT5, PGLS, TNFAIP8,
PRKD2, RNF19A, SOSTDC1, SAMHD1, SIN3A, KANK2, ACOT11, POLDIP2, PRPF31, TES, NOC2L, PHGDH, FBXO22, AATF, SND1, CACYBP, AGO2, GLS2, IL17C, SRPX2, RBMS3, SGSM3, MAT2B, EML4, DLL1,
MAGEH1, SETD2, DROSHA, USP25, ICOS, GPR132, LMCD1, SLC40A1, TAX1BP3, RRM2B, NOX4, ASAP1, SH3GLB1, ING4, LEF1, TLR7, KCNK9, ARMCX1, SLC25A37, GASK1B, PLAC8, CHST15, ATRAID, ANGPT4, HDAC7,
GDE1, PTRH2, GINS2, MSRB1, WWOX, ARID4B, CDK12, BCL11A, TLR9, RETREG1, KRT20, EPB41L4A-DT, LY6K, TET2, TRPM7, CASZ1, SEMA4C, SARS2, LAMTOR1, PARPBP, ANKRD40CL, ARHGAP17, ELP3, LARP6, STYK1,
LINC00216, DDX27, ATF7IP, GSDMB, LMO3, ZNF395, RCC2, MYDGF, CTNNBL1, PARD3, AKIP1, SPHK2, TCIM, PMEPA1, ENY2, CHPT1, TWSG1, ANO2, PNPLA2, LPAR5, VANGL2, S100A14, SLC12A5, HEG1, RPTOR,
HACE1, EPB41L5, BEND3, NTN4, PROK2, HEATR6, PRDM16, PRDM14, CLSTN2, ROBO3, ARHGEF28, ARHGAP9, SPANXC, GORASP1, IL25, PLEKHG2, RAPH1, RTN4R, MARCKSL1, WNK1, AHNAK, RETREG2, STEAP4, SLC25A22, CARF,
PEAK1, DHDDS, WLS, TRIM46, ZNF703, PDGFD, CEP70, ITIH5, TDRD3, MAGED4B, VANGL1, ST6GALNAC5, SHARPIN, QTRT1, PMFBP1, SLC4A9, YPEL3, MAGT1, MYCBPAP, ING5, BRMS1L, RAB11FIP4, MAP3K21, ZNF469, SPZ1,
GPAT3, ARHGEF39, NUDCD1, NKD1, DCLK3, MCU, STARD13, PRMT9, RCCD1, RSAD2, DNER, BPIFB1, MYOCD, CLEC6A, MUC16, TP53INP1, PRRT2, CYTOR, IL17F, TP53RK, DBA2, OSBPL5, CTHRC1, NUS1, SP7,
TPPP2, CYB5D2, SPNS2, MFSD12, GJB4, TSACC, SLCO6A1, CD109, UPRT, FOXR2, OR2AG1, SPC24, IL23R, COMMD1, BTLA, DAB2IP, KCTD7, LRATD2, USP54, SLC5A8, RASSF6, DACT2, TMEM17, TIGIT, PRSS55,
TPCN2, SKA3, JAZF1, SACK1B, IL27, ZBTB38, CERS6, NPNT, BCL6B, IL4I1, HNF1A-AS1, SLC46A3, SNHG10, CXCL17, EPHA10, SH3PXD2B, RAB37, HCAR2, STING1, ABCB5, MACC1, GSTK1, USP17L2, IL31, ANXA2R,
USP17L9P, BCAR4, LIAT1, MIR100, MIR10B, MIR127, MIR130A, MIR149, MIR155, MIR17, MIR183, MIR187, MIR190A, MIR192, MIR193A, MIR197, MIR199A1, MIR199A2, MIR19A, MIR19B1, MIR20A, MIR200B, MIR212, MIR219A1, MIR221,
MIR25, MIR26B, MIR296, MIR301A, MIR30D, MIR31, MIR32, MIR320A, MIR33A, MIR34B, MIR34C, MIR98, MIR99A, MIR17HG, BLID, PIM3, MIR135B, MIR148B, MIR338, MIR370, MIR196B, MIR361, MIR422A, MIR429, MIR449A,
MIR363, MIR20B, MIR323B, MIR452, MIR193B, MIR520F, MIR526B, MIR519B, MIR499A, MIR500A, MIR486-1, SCFV, CXADRP1, NCF1, NME1-NME2, SCARNA13, MIR33B, MIR561, MIR573, MIR574, MIR582, MIR589, MIR590, MIR613, MIR615,
MIR616, MIR629, MIR630, MIR92B, MIG7, MAGED4, USP17L24, USP17L25, USP17L26, USP17L27, USP17L28, USP17L29, USP17L30, DNLZ, SPANXB1, CCR2, TDRG1, MIR671, MIR454, SNHG8, MIR873, MIR885, MIR939, ACTA2-AS1, DUX4,
MIR1299, ZEB2-AS1, MIR761, HOTTIP, MIR3664, MIR3648-1, LINC00963, TUNAR, RBM14-RBM4, TMX2-CTNND1, COMMD3-BMI1, BED, H3P12, LINC-ROR, FOXP4-AS1, MIR1199, GHET1, LINC01419, FOXC2-AS1, NKILA, LINC01705, H3P47

UMLS: C0153676
